PMC5987482-12864 2018 4810 MOESM6 ESM.xlsx-comb NonRisk up-Table S6 Haplotype Specific Gene Enrichment Analyses Based On Re-Extracted DEGs Of The CCHCR1 Cell Lines Combined Non-risk UP
Homo sapiens, Enrichr library Rummagene signatures

Study: PMC5987482
Set type: gene sets mined from supplementary tables of open-access papers
Resource: https://rummagene.com/

Labelled up (1167):
AASDHPPT AATF ABCA13 ABCB5 ABCF2 ABCF2-H2BK1 ABHD17A ABHD2 ACAP1 ACAT1 ACIN1 ACO1 ACTG1 ACTN1 ADCK1 AFG3L2 AGMO AGPAT5 AICDA AIPL1 AKAP8 ALAD ALKBH1 ALPG ALPI
ALPP ALS2CL ALYREF AMD1 AMER3 AMOTL1 AMPD2 ANAPC1 ANAPC7 ANKH ANKLE1 ANP32A ANP32CP ANP32E ANXA2 ANXA2P2 AP1M1 AP4S1 AP5S1 APBA2 ARAP3 ARF3 ARF6 ARFGAP2 ARG2
ARHGAP8 ARID3B ARIH2 ARL5B ARMC10 ARMH4 ARPC4 ARPC5L ARSJ ARV1 ASCC3 ASNS ASPHD2 ASRGL1 ASXL2 ATF1 ATF4 ATG2A ATIC ATL2 ATOX1 ATP1B2 ATP5MF ATP6V0A2 ATP6V1E2
ATP6V1H ATPSCKMT ATXN1 ATXN7 AXL B3GNT4 BAG2 BAHD1 BAIAP2 BAZ2A BCL2L12 BCL2L2 BCL9 BCR BECN1 BET1L BLOC1S2 BNIP2 BRIX1 BRMS1 BSN BTBD7 BUD23 BUD31 BZW2
CABP4 CACHD1 CACNA2D1 CACNA2D3 CALCA CALD1 CAMKK1 CAMSAP2 CASC3 CASP7 CATSPERQ CBX4 CCAR2 CCDC117 CCDC71L CCDC85B CCHCR1 CCL28 CCN1 CCN2 CCNB1 CCND1 CCND2 CCT5 CD14
CD44 CD68 CDC123 CDC23 CDC25A CDC42BPB CDC42EP1 CDC42EP3 CDCA4 CDCA5 CDH11 CDH24 CDH7 CDKN2A CDKN2AIP CDKN2B CDO1 CDR2L CELF2 CEP104 CEP170 CERS1 CFAP69 CGREF1 CHMP3
CHMP7 CHORDC1 CHRNB4 CHRNE CHSY1 CKMT1A CKMT1B CLGN CLK4 CLN6 CLPTM1L CLTA CLYBL CMPK1 CNN3 CNOT10 CNOT7 CNTN4 COL1A1 COL4A1 COL7A1 COMMD4 COPG1 COQ2 COQ3
COX20 CPSF2 CPSF3 CPSF7 CRELD2 CRIM1 CRTAM CRYZ CSDC2 CSK CSNK1G1 CSNK1G2 CTDSP2 CTNNB1 CUL1 CWC22 CXCL5 CXCL6 CXXC5 CYB561D1 CYFIP2 DAD1 DARS2 DCP1B DCTD
DCTN1 DCTN4 DCUN1D1 DDAH1 DDHD1 DDIAS DDT DDTL DDX1 DDX21 DDX24 DDX39A DDX3X DDX3Y DDX41 DDX55 DDX6 DEF6 DELE1 DFFA DGCR2 DGCR8 DGKB DGKQ DHRS7
DHX15 DHX37 DKC1 DLX1 DMKN DMRT3 DMWD DNAAF2 DNAAF3 DNAJB11 DNAJB4 DNAJB9 DNAJC14 DNAJC2 DNAJC3 DNAJC5G DNMBP DOK6 DPF2 DPYD DRAM1 DTD2 DUS2 DUSP14 DUSP7
DYNLL2 EBAG9 ECE2 ECHS1 EDIL3 EEF1G EFNB2 EGR1 EIF1 EIF1AX EIF1AY EIF2B4 EIF2D EIF3D EIF3H EIF3L EIF4A1 EIF4B EIF4ENIF1 EIF5 ELAC2 ELK4 ELOA EMC7 EML6
EMP1 ENAH ENO1 ENPEP ENTPD4 ENTPD6 EOLA1 EOLA2 EP300 EPB41L4A EPPK1 EPRS1 ERI3 ERLIN1 ERO1A ERP29 ESS2 ESYT1 ETFDH ETV4 EXOC6 EXTL3 FABP5 FABP5P3 FAF1
FAH FAM120C FAM124A FAM151B FAM162A FAM177A1 FAM89B FANCL FARSA FASTKD1 FAT1 FAT4 FBXL18 FBXO11 FGF20 FGL2 FIGNL1 FKBP11 FKBP4 FLNB FNTA FOSL1 FOXO3 FPGT-TNNI3K FST
FTH1 G3BP1 G3BP2 GAB2 GAB4 GALNT2 GAS2L3 GATAD2A GATM GCC1 GEMIN2 GFPT1 GID4 GLDC GLIS3 GLT8D2 GLUD1 GLUD2 GLUL GM2A GMFB GMPS GNG5 GNG5B GNPNAT1
GOLPH3 GOLT1A GON4L GORASP2 GPAA1 GPAT4 GPATCH11 GPATCH4 GPI GPN2 GPN3 GPR50 GRB10 GRIP1 GRK3 GRPEL2 GSPT2 GSTM2 GTF2F1 GTF3C2 GTPBP4 H2AC7 HADHA HCN1 HCN3
HDAC4 HDGF HEG1 HELLS HEPACAM HERC1 HHIP HINFP HNRNPA1 HNRNPA1L2 HNRNPA1L3 HNRNPH1 HNRNPH2 HOXA13 HOXB13 HOXD1 HOXD13 HOXD9 HSD17B1 HSP90AA1 HSP90AA4P HSPA5 HSPA8 HSPA9 HSPB1
HSPD1 HTATSF1 HTT HYPK ICE2 ICMT IDH3G IFI27 IFI27L1 IFI27L2 IFRD2 IGF2BP1 IGFBP5 IGFL2 IGFL3 IGFL4 IKBIP IKZF5 IMP3 IMP4 IMPDH2 INTS13 IPMK IPO4 IPO5
IRAK1 ISCA1 ISY1 ISY1-RAB43 IVD IVNS1ABP JADE3 KANSL1L KAT2A KAT7 KATNBL1 KCNJ14 KCNQ2 KCNQ4 KCNQ5 KCNS3 KCTD15 KCTD6 KHDRBS3 KIAA0586 KIAA2013 KIF1C KIF20A KIF23 KIF4A
KIF4B KIN KITLG KLHL20 KLHL21 KLHL28 KLHL29 KPNA2 KPNA3 KRI1 KRT16 KRT17 KRT18 KRT6A KRT6B KRT6C KRTAP19-3 KRTCAP2 KTN1 KYAT1 L3HYPDH LAMTOR1 LANCL1 LDHB LDLRAD3
LEAP2 LEPROTL1 LIMK1 LIPT1 LMOD1 LOXL1 LOXL2 LPAR1 LPCAT3 LRAT LRFN4 LRR1 LRRC59 LRSAM1 LRTOMT LSM11 LTB4R LTK LTV1 LURAP1 LUZP1 LYAR LYPLAL1 MACF1 MAF
MAFK MAML1 MAP3K2 MAP4 MAP4K5 MAPK1 MAPK1IP1L MAPKAPK2 MAPKAPK3 MAPKAPK5 MARK1 MARK3 MATR3 MB21D2 MBIP MC1R MC4R MCIDAS MCRIP1 MDFIC MDH2 MED14 MED26 MEIS1 MEMO1
MESD METAP1 METTL13 METTL17 METTL2A METTL2B MFN1 MGAT2 MICAL2 MINK1 MIX23 MKRN2 MLLT6 MMP13 MNAT1 MND1 MNT MOCS1 MORF4L1 MRC2 MRFAP1 MRFAP1L1 MRM3 MRPL1 MRPL10
MRPL15 MRPL16 MRPL19 MRPL2 MRPL52 MRPS17 MRPS24 MRPS30 MRPS35 MRPS5 MRPS9 MRTFA MSL2 MT1X MT2A MTCH2 MTERF1 MTERF4 MTFP1 MTHFD2 MTHFS MTIF2 MTMR4 MTUS1 MVK
MXD3 MYDGF MYG1 MYH9 MYO1E NAA30 NACA NANS NAP1L2 NCAPG2 NCBP2 NCBP2L NCKAP5L NCKIPSD NDC1 NDOR1 NDRG2 NDUFAF3 NDUFAF7 NDUFS2 NDUFS6 NECAP1 NEDD8 NEFL NEFM
NEIL2 NEK3 NET1 NEU1 NFKB1 NFKBIZ NFRKB NFS1 NGDN NHP2 NIFK NLK NLRX1 NOAZFP NOC2L NOL6 NOL9 NOP56 NOP58 NPHP3 NPM1 NR2F6 NRDC NRG2 NRIP3
NSD1 NSD3 NSFL1C NSMAF NSUN2 NT5C3A NUCLEOLIN NUDC NUDT15 NUDT9 NUFIP1 NUGGC NXF1 NXPE3 OGT OMA1 ORAI1 ORC2 OSBP OSBPL10 OSGEP OSGIN2 OTUD3 OTUD4 OTUD5
OXA1L OXCT1 PABPC1 PABPC3 PAFAH1B1 PAK1IP1 PALM2AKAP2 PAN3 PANK3 PANX2 PARP8 PARS2 PAWR PBDC1 PCBD1 PCBP1 PCDH18 PCGF2 PCGF3 PCNX1 PCNX3 PDAP1 PDCD2 PDE10A PDE12
PDE6D PDHA1 PDLIM3 PDS5A PDSS2 PDXP PEF1 PEG10 PELI1 PELI2 PERP PES1 PEX13 PFAS PFN2 PGGT1B PGRMC2 PHC1 PHETA1 PHF23 PHF7 PHYKPL PI4K2A PIK3R3 PISD
PITPNA PKD2L2 PKN2 PLIN5 PLOD3 PLSCR1 PLTP PNN PNPLA2 PNPT1 POFUT3 POGK POLE4 POLH POLM POLR1F POLR2L POP1 PPA1 PPFIA1 PPIB PPID PPP1CB PPP1R15B PPP2R2B
PPP2R3C PPP4R3A PPRC1 PPT2 PRCC PRDX6 PREB PRKAA2 PRMT5 PRMT6 PROCR PROK2 PROM2 PRPF31 PSMC5 PSTK PTAFR PTCH2 PTGER2 PTK2 PTPRB PTPRJ PTRH2 PTTG1 PTTG2
PTTG3P PURB PUS7 PUSL1 PWP1 PWWP3B PXDC1 PXMP2 PXMP4 PYGL QRICH1 QRICH2 RAB11FIP4 RAB1B RAB1C RAB21 RAB6A RAB6C RAB6D RAB9A RABEP1 RABGGTA RACK1 RADIL RAE1
RAI14 RARS1 RASGRF2 RAVER1 RBFOX2 RBM14 RBM14-RBM4 RBM25 RBM3 RBMS2 RCHY1 RCL1 RDH10 RDH11 RDH14 REEP4 REEP6 RELA REPIN1 RETSAT REXO4 RFNG RFXANK RGMA RGS16
RHBDL2 RHEBL1 RHOA RHOB RHOG RILPL2 RIOK2 RNASEH1 RND3 RNF103-CHMP3 RNF113A RNF139 RNF19A RNF2 RNF43 RPL17 RPL28 RPL4 RPL7L1 RPLP0 RPLP0P6 RPLP2 RPP25L RPRM RPS12
RPS16 RPS27A RPS28 RPS29 RPS4X RPS8 RPUSD1 RPUSD4 RREB1 RRM2 RRP15 RRP8 RSAD2 RTEL1 RTN4IP1 RTRAF RUFY3 RUVBL1 RXRB RYK S100A6 S100A8 SAA4 SAMD3 SAMD4A
SART3 SBNO2 SCAMP2 SCMH1 SCPEP1 SDF2L1 SEC11C SECISBP2 SEH1L SELENOI SERHL SERHL2 SERP1 SERPINB13 SERPINH1 SET SETD3 SETSIP SF3A1 SF3B2 SFXN1 SGK1 SGMS2 SHMT2 SIGMAR1
SIK3 SIN3A SIVA1 SKIC2 SLC13A4 SLC16A10 SLC16A12 SLC1A5 SLC22A15 SLC22A17 SLC25A14 SLC25A3 SLC25A38 SLC35A4 SLC35D1 SLC35E1 SLC35E2A SLC35E2B SLC35E3 SLC36A1 SLC39A9 SLC48A1 SLC4A11 SLC5A6 SLC66A3
SLC6A15 SLC6A6 SLC75A1 SLC7A1 SLC9D1 SLK SMAD3 SMAGP SMARCB1 SMARCC1 SMG5 SMG8 SMIM13 SMYD3 SNCA SNCG SND1 SNF8 SNRNP48 SNRPD3 SNU13 SNW1 SNX1 SOBP SOX12
SOX2 SP2 SP3 SPICE1 SPNS1 SPRING1 SPRR2A SPRR2B SPRR2D SPRR2E SPRR2F SPRR2G SPRY1 SRM SRP54 SRPK1 SRPRB SRRM4 SRSF5 SRSF8 SSR3 ST13 ST13P4 ST13P5 ST3GAL4
ST8SIA4 STAM2 STARD7 STAT1 STEAP1 STEAP1B STK10 STK38L STN1 STON2 STXBP4 SULF2 SULT4A1 SUPT16H SURF6 SUSD4 SYDE2 SYNCRIP SYNM SYPL1 TAF5L TAFA5 TARS3 TATDN1 TATDN2
TBC1D14 TBC1D7 TBX1 TCAIM TCP1 TCP11L2 TENT5C TFB2M TFDP2 TGFBI TGFBRAP1 THAP1 THEM6 THOC3 TICAM2 TIMM50 TIPARP TIPIN TJP2 TKT TLCD4 TLL1 TLL2 TM2D1 TM7SF3
TMED10 TMEM121B TMEM147 TMEM150A TMEM167A TMEM177 TMEM186 TMEM219 TMEM63B TMEM70 TMEM86B TMEM87A TMX1 TNFAIP1 TNFAIP8 TNNI3K TNPO1 TNPO3 TOMM22 TOMT TOP1 TP53BP1 TPM1 TRA2A TRAIP
TRAPPC12 TRAPPC6B TRERF1 TRIB2 TRIM13 TRIM58 TRIM6 TRIM62 TRIM65 TRIM9 TRMT10C TRMT13 TRMT61A TRMT9B TRPC5 TRPM1 TRPM7 TSEN15 TSGA10 TSHZ2 TSLIG3A TTC1 TTC27 TTLL12 TTLL4
TTLL5 TUBA1C TUBB2A TUBD1 TUBGCP2 TUBGCP4 TUFM TVP23A TWF1 TYW1 TYW1B UBAP2 UBE2E1 UBE2QL1 UBE3B UBIAD1 UBL3 UBLCP1 UBP1 UBR7 UBXN7 UCHL3 UCK2 UNC45A UNG
UNK UPP1 UQCC4 UQCR10 UQCRFS1 UQCRFS1P1 USE1 USP18 USP2 USP3 USP41P USP6NL USP9Y UTP14A UTP14C UTP15 UTP3 UXS1 VARS1 VASH1 VAX1 VDAC1 VDAC2 VIM VMA21
VMAC VPS54 VSIG1 VSNL1 WARS2 WDR17 WDR36 WDR41 WDR43 WDR45B WDR46 WDR73 WDR74 WSB1 XPC XPO5 XRN1 XTBD1 YARS1 YBX3 YLPM1 YY1AP1 ZBTB17 ZBTB2 ZBTB35
ZBTB40 ZC3H10 ZC3H7B ZC3H8 ZC3HAV1L ZCCHC12 ZCCHC18 ZDHHC18 ZEB1 ZFP36L2 ZFR2 ZFX ZFYVE26 ZGRF1 ZIC2 ZNF12 ZNF169 ZNF18 ZNF282 ZNF317 ZNF326 ZNF407 ZNF410 ZNF418 ZNF420
ZNF454 ZNF488 ZNF511 ZNF551 ZNF592 ZNF670 ZNF777 ZNF821 ZNG1A ZNG1B ZNG1C ZNG1E ZNG1F ZPR1 ZRANB3 ZYX ZZZ3
